# aplasia involving bones of the upper limbs

Organism: Homo sapiens
Source: Harmonizome dataset HPO Gene-Disease Associations
Set type: phenotype
Association: gene-phenotype associations by mapping disease genes to disease phenotypes
Measurement: association by data aggregation

Genes (8):
- BMPR1B (bone morphogenetic protein receptor type 1B)
- FGF10 (fibroblast growth factor 10)
- FGFR2 (fibroblast growth factor receptor 2)
- FGFR3 (fibroblast growth factor receptor 3)
- GJA1 (gap junction protein alpha 1)
- LMBR1 (limb development membrane protein 1)
- LMNA (lamin A/C)
- MEGF8 (multiple EGF like domains 8)

Link: http://compbio.charite.de/hpoweb/showterm?id=HP:0009823
